# activation of GTPase activity

Organism: Homo sapiens
Source: miEAA, miRPathDB GO Biological process mature

microRNAs (10):
- hsa-miR-1255a
- hsa-miR-1255b-5p
- hsa-miR-125a-5p
- hsa-miR-126-3p
- hsa-miR-182-5p
- hsa-miR-21-5p
- hsa-miR-2861
- hsa-miR-29a-3p
- hsa-miR-29c-3p
- hsa-miR-31-5p
